Organism: Gallus gallus
Source: Gene Ontology annotations
Aspect: molecular function
Evidence codes: IBA biological aspect of ancestor

Genes annotated directly (2):
- CD1G (CD1G molecule): enables, IBA
- CD1F (CD1F molecule): enables, IBA

GO term: exogenous lipid antigen binding
Binding to an exogenous lipid antigen (examples include microbial lipids and glycolipids).
Identifier: GO:0030884
Parent terms: is a lipid antigen binding
